# Folliculogenesis

Organism: Homo sapiens
Source: miEAA, TAM Function precursor

microRNAs (11):
- hsa-let-7a-1
- hsa-let-7a-2
- hsa-let-7a-3
- hsa-let-7b
- hsa-let-7c
- hsa-mir-125b-1
- hsa-mir-125b-2
- hsa-mir-143
- hsa-mir-15b
- hsa-mir-21
- hsa-mir-22
